Organism: Mus musculus
Source: miEAA, Cellular miRNAome Highly expressed mature

microRNAs (10):
mmu-miR-10b-5p, mmu-let-7c-5p, mmu-miR-222-3p, mmu-let-7b-5p, mmu-miR-21a-5p, mmu-miR-92a-3p, mmu-miR-22-3p, mmu-miR-26a-5p, mmu-miR-181a-5p, mmu-miR-100-5p

microRNA set: Highly expressed in Fibroblast breast
